Organism: Homo sapiens
Source: ChEA3 tissue library, endocrine glands
Content: genes co-expressed with the factor in samples of this tissue

Co-expressed genes (300):
CTD-2554C21.2, ZNF483, SHANK2, GOLGA8R, RP3-388M5.8, ZNF585B, ZFP30, MAN1C1, RP1-3E10.2, ZNF859P, RP11-848G14.5, SPTLC3, CTD-2553L13.7, RP11-655B23.1, ARHGEF9, INTU, SACK1F, ZNF33A, SSR1P1, AC104058.1, SNED1, RP11-220I1.4, RP11-317B17.4, AC009237.8, KATNIP,
ZBTB37, SYNE2, APOL4, ATP9B, RP11-124L9.2, CTC-470E21.1, TRMT9B, RAB36, ERVW-1, PLEKHM3, RP11-320P11.1, RUFY3, RP11-95J11.1, CLN5, RP11-10G15.4, GSTO2, NOPCHAP1, SETX, UTRN, AC124312.1, RP11-972L6.2, CRYBG3, MAGI1, MGAT4C, FBXO7,
DNM1P47, RREB1, ARID1B, PBX1, CAPS2, SMAD2, RP11-528A10.2, AC007679.4, RALGAPA2, SCAPER, NDUFB4P6, BLTP1, LRP2, RP5-1173P7.1, RP11-201O14.2, WDR72, AMZ2P2, RP11-73E6.2, CPLANE1, ZNF354B, RP11-106E7.1, BCL2, GOLGB1, RP11-477L16.2, MTND2P11,
DNAH7, SCUBE3, VPS13D, ANKRD36, MYO9A, STK33, ZNF667, NMNAT1P1, TRIM2, ZNF471, NR3C2, HMGN2P28, NDUFA3P2, AP000769.1, LRIG3, EFHC1, RP11-73M18.11, BAZ2B, NFIA, CDON, THADA, DOCK1, STXBP5L, NSD1, MTR,
RPS26P21, FAM47E, LIMD1, CHD9, RP11-376N17.4, TAF1, CHD6, MYO5C, GCNT1P1, KB-1562D12.2, LRP1B, RYR2, RPL17P17, APBB2, HTR1DP1, FRAS1, NTRK2, FAM228B, RP11-482L11.1, KIAA1671, ELMO1, SLC35E2A, IRS4, TTC34, PSME4,
CUBN, ITPR1, DDX10P1, AC093826.1, MTND1P21, CHP2, KATNAL2, PLEKHH1, RP11-56H7.2, AC026348.1, ZC3H11D, RP11-98J23.1, FBXO15, USP17L2, ALMS1, UNC80, GAPDHP39, RP11-114N19.5, N4BP2, IGF1R, DNAH6, CFLAR, SPG11, PUS7L, HYDIN,
NEBL, RP5-1100E15.4, USP54, GTF2IRD2B, RP5-1115A15.2, FOCAD, RP11-427P5.2, RPL7P23, B4GALNT2, SORL1, TIGD1, SLC2A3P2, KLHL36, ZNF804B, TSHR, CLASP2, DNAH14, PTPN4, RP11-403I13.10, GLRX5, PHB1P6, AC011816.1, TSGA10, RP11-1J11.1, RP11-598O12.1,
SORBS2, SLA, PIK3CB, RP11-1264N5.1, TNRC6B, TEX47, ALG11, HECTD4, RP11-384L8.2, ZNF347, AC003989.3, EFCAB6, RPL23AP40, TULP4, GRHL2, KLHL35, DMXL1, NECTIN4-AS1, PCM1, WDR7, PLA2R1, OR2A7, AC007312.3, OR2A2, FCRL5,
OCLN, TECPR1, GTF2I, CEP128, ANKRD12, HERC1, PATJ, LRBA, SLC26A4, ZNF91, YBX1P3, SHPRH, CCT4P2, ACOT11, RP1-134O19.3, PRTG, HUWE1, RP11-927P21.8, RNF144B, TACC2, ZBTB20, CTD-2007H13.1, KY, ZNF268, MTMR10,
ASB9P1, AFF1, ALDH7A1P1, ZNF814, ITSN2, FGFR2, HINT2P1, BBIP1, ARID1A, RP11-342L8.2, ARAP2, DUXB, CYP51A1P3, RP11-568K15.1, KIAA0825, EPHA3, GOLGA8N, ERCC6, RPS12P10, GLCCI1, KLF17P1, VPS13C, SRGAP3, COL4A3, BIRC6,
DCDC2B, AF196972.3, MINDY1, MKRN5P, NANOGP4, MRPS21P9, FRK, PBRM1, SHISA9, RPS10P18, SLC5A3, ZFP62, STARD13, ITGA9, DIO2, RP5-1050K3.3, LRRIQ1, OR52B6, PPP1R8P1, KMT2C, RPAP2, AC107081.1, OR2Q1P, GARIN6, LIPG,
MAGI3, KDM4B, HNRNPA1P8, KLHL3, RP11-351O1.3, CTD-2293H3.3, UBE2CP1, NKTR, RP11-281O15.2, AP000857.2, RANBP2, PKHD1L1, RP11-335E14.1, OR2A3P, RPL12P20, RP11-476C8.2, RP11-419L20.2, HLA-DPB2, MRPS33P2, AC069063.1, PTPN13, ZNF772, ZNF445, GLG1, RPL17P3

Transcription factor: ZNF737 (zinc finger protein 737)
